Organism: Drosophila melanogaster
Source: FlyEnrichr library GO Biological Process GeneRIF Predicted zscore
Set type: genes predicted for the term from their co-expression with genes already linked to it

Genes (30):
- AdamTS-A (ADAM metallopeptidase with thrombospondin type 1 motif A)
- bab2 (bric a brac 2)
- beta-Spec (beta Spectrin)
- Cad96Ca (Cadherin 96Ca)
- CadN (Cadherin-N)
- CenG1A (Centaurin gamma 1A)
- dally (division abnormally delayed)
- fng (fringe)
- Khc-73 (Kinesin heavy chain 73)
- Mhcl (Myosin heavy chain-like)
- Mical (Molecule interacting with CasL)
- Ncc69 (sodium chloride cotransporter 69)
- Nrg (Neuroglian)
- Nrx-IV (Neurexin IV)
- Pde6 (Phosphodiesterase 6)
- PKD (Protein Kinase D)
- rhea (rhea)
- rols (rolling pebbles)
- sano (serrano)
- sgg (shaggy)
- Shal (Shaker cognate l)
- shot (short stop)
- sick (sickie)
- so (sine oculis)
- Syn (Synapsin)
- unc-104 (uncoordinated-104)
- unc-13 (unc-13)
- vari (varicose)
- wit (wishful thinking)
- wnd (wallenda)

Set: cell-matrix adhesion (GO:0007160)
